# wrn

Organism: Homo sapiens
Source: Harmonizome dataset GeneRIF Biological Term Annotations
Set type: biological term
Association: gene-biological term associations from literature-supported statements describing functions of genes
Measurement: association by literature curation

Werner syndrome, RecQ helicase-like. This gene encodes a member of the RecQ subfamily and the DEAH (Asp-Glu-Ala-His) subfamily of DNA and RNA helicases. DNA helicases are involved in many aspects of DNA metabolism, including transcription, replication, recombination, and repair. This protein contains a nuclear localization signal in the C-terminus and shows a predominant nucleolar localization. It possesses an intrinsic 3' to 5' DNA helicase activity, and is also a 3' to 5' exonuclease. Based on interactions between this protein and Ku70/80 heterodimer in DNA end processing, this protein may be involved in the repair of double strand DNA breaks. Defects in this gene are the cause of Werner syndrome, an autosomal recessive disorder characterized by premature aging. [provided by RefSeq, Jul 2008] (NCBI Entrez Gene Database, 7486)

Genes (45):
ABL1, ATM, ATR, BLM, CCNT1, CHEK1, DHX9, DNA2, ERCC5, EXO1, FEN1, HIF1A, HSF4, KAT2B, LIG3, MRE11, MUS81, MYC, NBN, NEIL1, PARP1, PCNA, PML, POLN, POT1,
PRKCB, PRKCD, PRKDC, PURG, RACK1, RAD18, RAD51, RAD52, RECQL, RECQL4, REV1, RPA1, SIRT1, SIRT6, SMARCAL1, SUPV3L1, TERF2, TP53, WRN, XRCC6
